GO term: DEAD/H-box RNA helicase binding
Species: Xenopus laevis
Database: Gene Ontology annotations
Description: Binding to a DEAD/H-box RNA helicase.
Identifier: GO:0017151
Parent terms: is a enzyme binding
Aspect: molecular function
Evidence codes: IPI physical interaction; ISS sequence or structural similarity

Genes annotated directly (2):
- lsm14a.S (LSM14A mRNA processing body assembly factor S homeolog): enables, ISS
- lsm14a.L (LSM14A mRNA processing body assembly factor L homeolog): enables, IPI with ddx6.L PMID:17074753
